# multiple endocrine neoplasia type 1

Organism: Homo sapiens
Source: Harmonizome dataset GAD Gene-Disease Associations
Set type: disease
Association: gene-disease associations curated from genetic association studies
Measurement: genetic association by data aggregation from genome-wide association and other genetic association studies

An autosomal dominant disease that has_material_basis_in a mutation in the MEN1 tumor suppressor gene and is characterized by over active endocrine glands frequently involving tumors of the parathyroid glands, the pituitary gland, and the pancreas. (Human Disease Ontology, DOID_10017)

Genes (9):
- AIP (AHR interacting HSP90 co-chaperone)
- CDKN1A (cyclin dependent kinase inhibitor 1A)
- CDKN1B (cyclin dependent kinase inhibitor 1B)
- CDKN1C (cyclin dependent kinase inhibitor 1C)
- CDKN2A (cyclin dependent kinase inhibitor 2A)
- CDKN2B (cyclin dependent kinase inhibitor 2B)
- CDKN2C (cyclin dependent kinase inhibitor 2C)
- CDKN2D (cyclin dependent kinase inhibitor 2D)
- MEN1 (menin 1)
